Deaf Mutism
Homo sapiens, DisGeNET, curated associations

UMLS: C4082305
Class: Disease or Syndrome

Associated genes (20):
- JAG1 (jagged canonical Notch ligand 1): score 0.30; CTD; 1 papers
- AK2 (adenylate kinase 2): score 0.30; CTD; 1 papers
- BDNF (brain derived neurotrophic factor): score 0.30; CTD; 2 papers
- CACNA1D (calcium voltage-gated channel subunit alpha1 D): score 0.30; CTD; 1 papers
- GJB2 (gap junction protein beta 2): score 0.30; CTD; 1 papers
- GJB3 (gap junction protein beta 3): score 0.30; CTD; 1 papers
- SMAD4 (SMAD family member 4): score 0.30; CTD; 1 papers
- MITF (melanocyte inducing transcription factor): score 0.30; CTD; 1 papers
- NR4A2 (nuclear receptor subfamily 4 group A member 2): score 0.30; CTD; 4 papers
- PAX3 (paired box 3): score 0.30; CTD; 1 papers
- POLD1 (DNA polymerase delta 1, catalytic subunit): score 0.30; CTD; 1 papers
- CDC14A (cell division cycle 14A): score 0.30; CTD; 1 papers
- OTOF (otoferlin): score 0.30; CTD; 1 papers
- CLDN14 (claudin 14): score 0.30; CTD; 1 papers
- PCDH15 (protocadherin related 15): score 0.30; CTD; 1 papers
- ESPN (espin): score 0.30; CTD; 2 papers
- SERAC1 (serine active site containing 1): score 0.30; CTD; 1 papers
- TMTC2 (transmembrane O-mannosyltransferase targeting cadherins 2): score 0.30; CTD; 1 papers
- SLC26A5 (solute carrier family 26 member 5): score 0.30; CTD; 1 papers
- PJVK (pejvakin): score 0.30; CTD; 1 papers
